Organism: Caenorhabditis elegans
Source: WormEnrichr library GO Biological Process 2018
Set type: genes annotated to a Gene Ontology biological process

Genes (26):
C26C6.9, C47D12.2, C56A3.8, cogc-2, cogc-3, cogc-4, epg-3, golg-2, golg-5, ile-1, ile-2, sec-16A.1, sec-16A.2, sec-23, sel-9, tat-2, tmed-1, tmed-10, tmed-12, tmed-13, tmed-3, tmed-4, ubxn-2, vps-51, Y47G6A.18,
ZC8.6

Gene list: Golgi organization (GO:0007030)
